HELLP Syndrome
Homo sapiens, DisGeNET, all sources

UMLS: C0162739
Class: Disease or Syndrome

Score 0.3 or more (4):
- CD46 (CD46 molecule)
- CFH (complement factor H)
- CFI (complement factor I)
- HELLPAR (HELLP associated long non-coding RNA)

Score 0.1 to 0.3 (2):
- FAS (Fas cell surface death receptor)
- FASLG (Fas ligand)

Score below 0.1, mostly text-mined (71):
- F5 (coagulation factor V)
- PGF (placental growth factor)
- F2 (coagulation factor II, thrombin)
- HADHA (hydroxyacyl-CoA dehydrogenase trifunctional multienzyme complex subunit alpha)
- LEP (leptin)
- TNF (tumor necrosis factor)
- MAPK14 (mitogen-activated protein kinase 14)
- FLT1 (fms related receptor tyrosine kinase 1)
- MTHFR (methylenetetrahydrofolate reductase)
- VEGFA (vascular endothelial growth factor A)
- HPGDS (hematopoietic prostaglandin D synthase)
- LGALS13 (galectin 13)
- ACTB (actin beta)
- ADM (adrenomedullin)
- APC (APC regulator of Wnt signaling pathway)
- CFB (complement factor B)
- CA9 (carbonic anhydrase 9)
- CD40LG (CD40 ligand)
- CD59 (CD59 molecule (CD59 blood group))
- CDKN1C (cyclin dependent kinase inhibitor 1C)
- COX8A (cytochrome c oxidase subunit 8A)
- CP (ceruloplasmin)
- CRK (CRK proto-oncogene, adaptor protein)
- ENG (endoglin)
- EPHX1 (epoxide hydrolase 1)
- GAPDH (glyceraldehyde-3-phosphate dehydrogenase)
- GNB3 (G protein subunit beta 3)
- GPT (glutamic--pyruvic transaminase)
- NR3C1 (nuclear receptor subfamily 3 group C member 1)
- GSTM1 (glutathione S-transferase mu 1)
- GSTT1 (glutathione S-transferase theta 1)
- HSPA4 (heat shock protein family A (Hsp70) member 4)
- HSPG2 (heparan sulfate proteoglycan 2)
- IFNG (interferon gamma)
- IL1B (interleukin 1 beta)
- IL1RN (interleukin 1 receptor antagonist)
- CXCL8 (C-X-C motif chemokine ligand 8)
- IL10 (interleukin 10)
- LEPR (leptin receptor)
- LNPEP (leucyl and cystinyl aminopeptidase)
- MBL2 (mannose binding lectin 2)
- NOS3 (nitric oxide synthase 3)
- PAEP (progestagen associated endometrial protein)
- PAH (phenylalanine hydroxylase)
- SERPINE1 (serpin family E member 1)
- SERPINE2 (serpin family E member 2)
- MAPK1 (mitogen-activated protein kinase 1)
- MAPK3 (mitogen-activated protein kinase 3)
- TGFB3 (transforming growth factor beta 3)
- TLR2 (toll like receptor 2)
- TLR4 (toll like receptor 4)
- TPBG (trophoblast glycoprotein)
- VEGFC (vascular endothelial growth factor C)
- VWF (von Willebrand factor)
- AIMP2 (aminoacyl tRNA synthetase complex interacting multifunctional protein 2)
- TFPI2 (tissue factor pathway inhibitor 2)
- IL18R1 (interleukin 18 receptor 1)
- GRAP2 (GRB2 related adaptor protein 2)
- ABCG2 (ATP binding cassette subfamily G member 2 (JR blood group))
- EBI3 (Epstein-Barr virus induced 3)
- AHSA1 (activator of HSP90 ATPase activity 1)
- ADAMTS13 (ADAM metallopeptidase with thrombospondin type 1 motif 13)
- SIRT4 (sirtuin 4)
- RNF19A (ring finger protein 19A, RBR E3 ubiquitin protein ligase)
- POLDIP2 (DNA polymerase delta interacting protein 2)
- SLC17A5 (solute carrier family 17 member 5)
- ERVW-1 (endogenous retrovirus group W member 1, envelope)
- MBL3P (mannose-binding lectin family member 3, pseudogene)
- AHSP (alpha hemoglobin stabilizing protein)
- NOD2 (nucleotide binding oligomerization domain containing 2)
- POTEF (POTE ankyrin domain family member F)
